Gene set: erb
Species: Homo sapiens
Database: Harmonizome dataset GeneRIF Biological Term Annotations
Set type: biological term
Association: gene-biological term associations from literature-supported statements describing functions of genes
Measurement: association by literature curation

Genes (7):
ERBB2, AR, KCNA1, KCNA4, ESR2, ESR1, EGFR
